Organism: Homo sapiens
Source: ChEA3 tissue library, pancreas
Content: genes co-expressed with the factor in samples of this tissue

Co-expressed genes (300):
LRRC69, RP11-217O12.1, LPAR4, FSCN3, ATAD3C, SHOX, PRRG3, RPSAP48, TMEM191C, NUPR2, LTC4S, LSMEM2, NTNG1, KCNJ2, MCMDC2, NEUROD2, ATP6V1C2, MMP24OS, MZT2A, SERF1A, ALKBH7, CCDC107, SPDYA, ATG10, NACA4P,
CMTM8, DGCR6, CISD3, CCDC152, SMDT1, ABHD14A, RP11-170N16.1, DDTL, DLEC1, ZBED11, DNAJC30, OCEL1, CCR10, CNTD1, ACYP2, PTRH1, TRAPPC5, CTC-260F20.3, C15orf61, CTD-2207O23.10, C1QTNF4, MRLN, MCUB, RP11-44M6.3, C18orf32,
ZNF706, RP11-195F19.5, BMPR1B, BEST1, RPL17-C18orf32, CNBD2, RSPH9, ZNF90, RP11-38O23.4, HSD11B1L, RP11-452N17.1, RP11-864N7.2, MPLKIP, CMC1, RP11-558O12.1, KCNJ3, PIGP, ZNF428, A1BG, LCMT2, NCALD, LENG1, GUSBP3, P2RX5-TAX1BP3, RP11-346C16.1,
HYPK, RP3-393E18.1, RP11-722G7.1, WIPF3, ATP5F1AP2, RIPPLY2, TNFRSF4, RP11-575G13.3, SPACA9, PLEKHA3, RPS6KA6, SMIM1, CRH, SLITRK5, RP11-208P4.1, PHKG1, SMIM19, MCEE, CATSPERQ, DUT, EIF5P2, SPINK2, TMEM134, RPL36A-HNRNPH2, ZSWIM7,
RPL31P59, ING2, CHCHD5, FDX2, CHCHD10, FMC1, FAAP20, RP11-758I14.3, MZT2B, FTLP4, TMEM160, MED15P9, SURF1, RWDD1, ASCL2, RPL3P4, RP11-691N7.6, FAM174A, IDNK, RAB40B, MSRB2, MAGIX, BTBD9, LRRC75A, GADD45GIP1,
POLR2J, OCIAD2, RNASEK-C17orf49, CTD-2550O8.5, PIN4, NBDY, AL592183.1, COA5, TTC32, ARIH2OS, NDUFB6, KRT10, KIF9, SPCS1, NDUFAF8, VMA22, DBP, RPS4XP22, SNX22, BMS1P9, NECAB1, GAMT, LSM8, LIN7B, ATP5F1D,
RGCC, TVP23C, CYB5A, SHISAL2B, NDUFAF3, BLOC1S1, C7orf25, HINT2, COMMD6, MESP1, NSG1, TMEM53, RPL9P15, SVBP, UQCC2, C19orf73, THAP7, LYRM9, DEMA1, TMEM223, SMIM11, IGLL1, TM2D1, HEPACAM, TIMM13,
RP1-37E16.12, PTS, RP11-385J1.3, UQCC6, APOOL, TRAPPC6A, ETFBKMT, ANTKMT, PIGBOS1, SPRYD7, PTCD1, COX16, UQCC3, FAM133DP, ANKRD39, FAM229B, RBX1, EFNA5, HOPX, PCDH11Y, RP11-598F17.2, OR7E28P, RP11-449H3.2, ANAPC11, NUDT14,
CEP15, METTL23, FAM177A1, ETFRF1, MRPL53, MAP1LC3C, COX17, RNASEH2C, SCGB2A1, DNAJC17, SYCE3, RPL21P39, TMEM79, RPS28, DMAC1, RP11-231P20.2, FDX1, IAH1, COA8, LYSMD2, NICOL1, SERP2, MRPL34, MTHFS, PKIB,
RMND5B, NOC2LP1, SWSAP1, MRPL57, CFAP68, RP11-52B19.10, SYCE1L, MRPL41, GTPBP8, PGLS, C1orf122, PTRHD1, CMB9-22P13.1, RP11-1099M24.7, RNF7, CRYZL1, TGFBR3L, P2RX6P, TOMM7, HAGH, LRTOMT, NMRK1, DUSP23, GNG7, OXLD1,
KRT222, ACYP1, LYRM4, ISCA2, ARMCX7P, RP11-87C12.2, TSTD3P, DYNLT2B, TCEAL1, NDUFB9P3, EGR4, RTBDN, RP11-111F5.5, C21orf58, CTD-2576F9.1, FSD2, TMEM17, RP11-331G2.6, FXYD2, ERLN, RPL12, JOSD2, LSM6, BOLA2, ZNF599,
NDUFC2, BAG1, PYURF, PTPMT1, PIPOX, MIEN1, SNRNP35, RPL13, RP11-434D12.1, WDR83, SMCO4, SELENOK, NME3, PEX7, HMGN3, RPL32P34, RIIAD1, HDDC3, TIMM29, HIGD2A, FKBP11, SMIM26, AC104843.4, MDP1, B3GALT4

Transcription factor: MAFF (MAF bZIP transcription factor F)
